Relations of Homo sapiens DOC2A in MSigDB transcription factor motif sets, through Pathway Commons

DOC2A has its expression controlled by AHR; EGR2; MYOD1; NFE2; POU2F1; REPIN1; TCF3; TFAP4; ZEB1.